# progressive paralysis

Organism: Caenorhabditis elegans
Source: WormBase phenotype annotations

Animals become increasingly sluggish/immobilized as they age.

Genes whose perturbation gives this phenotype (16):
- coq-1 (All trans-polyprenyl-diphosphate synthase PDSS1): (RNAi) WBPaper00036704
- F54H5.14 (Lipid-binding serum glycoprotein C-terminal domain-containing protein): (allele) WB:WBVar00241560
- F54H5.3 (Major sperm protein): (allele) WB:WBVar00241560
- klf-3 (Kruppel-like factor 3): (allele) WB:WBVar00241560
- mau-3: (allele) WB:WBVar00241229
- mau-6: (allele) WB:WBVar00241253
- mua-6 (Intermediate filament protein ifa-2): (allele) WB:WBVar00241535
- pat-2 (Integrin alpha pat-2): (RNAi) WBPaper00006281
- pat-3 (Integrin beta pat-3): (RNAi) WBPaper00006281
- pgrn-1 (Granulins domain-containing protein): (allele) WBPaper00061552
- rsks-1 (Ribosomal protein S6 kinase beta): (allele) WBPaper00036348
- tln-1 (FERM domain-containing protein;I/LWEQ domain-containing protein;Talin central domain-containing protein): (RNAi) WBPaper00006281
- twk-1 (Potassium channel domain-containing protein): (allele) WBPaper00041364
- uba-1 (E1 ubiquitin-activating enzyme): (allele) WBPaper00032030
- unc-120 (Serum response factor homolog): (allele) WB:WBVar00248740
- unc-52 (Basement membrane proteoglycan;Basement membrane-specific heparan sulfate proteoglycan core protein;Ig-like domain-containing protein): (allele) WB:WBVar00143214; (allele) WB:WBVar00143671; (RNAi) WBPaper00027713

Identifier: WBPhenotype:0000473
Parent terms: is a paralyzed
